Organism: Bos taurus
Source: Gene Ontology annotations
Aspect: molecular function
Evidence codes: IBA biological aspect of ancestor; IEA electronic annotation; ISS sequence or structural similarity

Genes annotated directly (5):
- HES1 (hes family bHLH transcription factor 1): enables, IEA; IBA
- NEUROD1 (neuronal differentiation 1): enables, IBA; IEA
- NEUROD2 (neuronal differentiation 2): enables, IBA; IEA
- NEUROG1 (neurogenin 1): enables, IBA; IEA
- SCX (scleraxis bHLH transcription factor): contributes to, IEA | enables, ISS

Genes annotated directly: enables, IBA (9):
- ATOH7 (atonal bHLH transcription factor 7)
- BHLHA15 (basic helix-loop-helix family member a15)
- BHLHE23 (basic helix-loop-helix family member e23)
- NEUROD4 (neuronal differentiation 4)
- NEUROD6 (neuronal differentiation 6)
- NEUROG2 (neurogenin 2)
- NEUROG3 (neurogenin 3)
- OLIG1 (oligodendrocyte transcription factor 1)
- OLIG2 (oligodendrocyte transcription factor 2)

Genes annotated directly: enables, IEA (23):
- PER1 (period circadian regulator 1)
- ASCL2 (achaete-scute family bHLH transcription factor 2)
- USF2 (upstream transcription factor 2, c-fos interacting)
- SNAI2 (snail family transcriptional repressor 2)
- CLOCK (clock circadian regulator)
- SNAI1 (snail family transcriptional repressor 1)
- HIF1A (hypoxia inducible factor 1 subunit alpha)
- BMAL1 (basic helix-loop-helix ARNT like 1)
- ASCL1 (achaete-scute family bHLH transcription factor 1)
- CIART (circadian associated repressor of transcription)
- TWIST1 (twist family bHLH transcription factor 1)
- HAND2 (heart and neural crest derivatives expressed 2)
- USF1 (upstream transcription factor 1)
- TCF15 (transcription factor 15)
- PTF1A (pancreas associated transcription factor 1a)
- SREBF2 (sterol regulatory element binding transcription factor 2)
- BMAL2 (basic helix-loop-helix ARNT like 2)
- TAL1 (TAL bHLH transcription factor 1, erythroid differentiation factor)
- HDAC1 (histone deacetylase 1)
- CRY1 (cryptochrome circadian regulator 1)
- MITF (melanocyte inducing transcription factor)
- BHLHE41 (basic helix-loop-helix family member e41)
- ZEB1

Genes annotated directly: enables, ISS (5):
MYOD1, PRMT5, NR1D1, PPARG, GATA3

Genes annotated directly: enables, ISS; IEA (4):
- BHLHE40 (basic helix-loop-helix family member e40)
- MYC (MYC proto-oncogene, bHLH transcription factor)
- MYOG (myogenin)
- TCF21 (transcription factor 21)

GO term: E-box binding
Binding to an E-box, a DNA motif with the consensus sequence CANNTG that is found in the promoters of a wide array of genes expressed in neurons, muscle and other tissues.
Identifier: GO:0070888
Synonyms: E-box promoter binding
Parent terms: is a RNA polymerase II cis-regulatory region sequence-specific DNA binding
